Set: prkcz
Organism: Homo sapiens
Source: Harmonizome dataset GeneRIF Biological Term Annotations
Set type: biological term
Association: gene-biological term associations from literature-supported statements describing functions of genes
Measurement: association by literature curation
protein kinase C, zeta. Protein kinase C (PKC) zeta is a member of the PKC family of serine/threonine kinases which are involved in a variety of cellular processes such as proliferation, differentiation and secretion. Unlike the classical PKC isoenzymes which are calcium-dependent, PKC zeta exhibits a kinase activity which is independent of calcium and diacylglycerol but not of phosphatidylserine. Furthermore, it is insensitive to typical PKC inhibitors and cannot be activated by phorbol ester. Unlike the classical PKC isoenzymes, it has only a single zinc finger module. These structural and biochemical properties indicate that the zeta subspecies is related to, but distinct from other isoenzymes of PKC. Alternative splicing results in multiple transcript variants encoding different isoforms. [provided by RefSeq, Jul 2008] (NCBI Entrez Gene Database, 5590)

Genes (6):
PRKCZ, PGK1, NFATC2, STAT3, MAP3K8, RHOA
